Organism: Homo sapiens
Source: Harmonizome dataset Kinase Library Serine Threonine Kinome Atlas
Set type: kinase
Association: substrate-kinase associations from high-thorughput phosphoproteomics data
Measurement: protein phosphorylation by PSPA

Genes (100):
GIT1 HAUS6 OFD1 EIF5B NUDT5 TRAFD1 AVEN MED7 EHBP1 UGP2 ATXN2L TRAT1 TBC1D5 CDK16 RCN2 CABIN1 INTS3 PALS1 SPN RETREG3 AFTPH TSHZ3 TSHZ1 PRDM16 PLIN2
CRTC3 MYO18A SHROOM1 USP48 KCNQ5 RTTN GORAB SUDS3 NIN KNOP1 ZNF79 SFPQ C2CD5 CTNNBL1 ZRSR2 AKAP8 ARHGDIA PITPNM1 TUBA3E TUBA3D IRF4 CENPC BDP1 ZMYND8 ACAP1
PTPN12 HERC1 CDCA2 COPS8 INF2 WAPL BMS1 FAM219A OCIAD1 PHF6 CEP192 ITGB4 KCMF1 VAV2 BCLAF1 PCNT ADSL TUBA1C TUBA1B TUBA1A DCX PDHA2 PDHA1 SMARCC2 TCIRG1
EEA1 CARD11 NOS3 TGM1 TARDBP JMJD1C TRMT10A SLC49A4 BOD1L1 NUMB NELFE ARHGEF2 LRRFIP1 PDCD11 PDXDC1 CNOT12 TP53BP1 SYNM PNP DTWD1 CLK3 CYBB ARHGAP45 ARFGEF2 IQSEC1

Gene set: NEK6
NIMA-related kinase 6. The protein encoded by this gene is a kinase required for progression through the metaphase portion of mitosis. Inhibition of the encoded protein can lead to apoptosis. This protein also can enhance tumorigenesis by suppressing tumor cell senescence. Several transcript variants encoding a few different isoforms have been found for this gene. [provided by RefSeq, Oct 2011] (NCBI Entrez Gene Database, 10783)
